# ZNF215 human tf ARCHS4 coexpression

Organism: Homo sapiens
Source: Enrichr library ARCHS4 TFs Coexp
Set type: genes whose expression correlates most with the named gene across public RNA-seq samples
Resource: http://amp.pharm.mssm.edu/archs4

Genes (299):
AC110926.4, AC156455.2, ACCSL, ACTL8, ADAD1, AFG2A, AMD1, ANKRD18CP, AP1S3, APOOL, ARB2BP, ARHGEF39, ASF1A, ASTL, ATP1A4, AURKA, AURKC, BCL2L10, BMP15, BOD1, BRCA2, BRDT, BRIX1, BTBD9, BTG4,
C11orf40, C12orf43, C4orf36, CABYR, CARMIL1, CCDC138, CCDC15, CCDC27, CCNB3, CCNP, CCZ1, CDK7, CEACAM22P, CENPK, CEP76, CFAP58, CFAP96, CFAP97D1, CH507-42P11.2, CHEK1, CHEK2, CMB9-22P13.1, CNOT7, CNR2, CPEB1,
CRIPTO, CRIPTO3, DCAF13, DCDC2, DDX10, DEPDC7, DLGAP5, DMRTB1, DNAJC2, DNMT1, DPPA3, DPPA3P2, DPPA5, EBLN1, EFCAB11, EIF4E, EIF4E1B, ESCO2, ESRP1, EXOSC7, EZHIP, FAM13A, FAM220A, FAM222B, FAM228A,
FBXO27, FBXO43, FBXW12, FOXI3, FUT1, GABRR3, GDF9, GEMIN5, GEMIN6, GINS3, GLB1L3, GNA14, GNAT2, GPR39, GTF2A1L, GTSF1, H1-1, H1-8, HAP1, HAUS8, HERC2P8, HMGB1P39, HNRNPA1P8, HPF1, HSF2BP,
HYPK, IQUB, JARID2, KAT7, KDM1B, KHDC3L, KIN, KPNA5, KPNA7, LDHAL6A, LSM12, LYRM4, MAD2L1, MAEL, MARVELD2, MEIOC, METTL2A, MICAL2, MIS18A, MISO1, MIXL1, MKRN6P, MORN3, MOS, MPLKIP,
MRPL42, MTF2, MTO1, MTPAP, MYCBPAP, NAA11, NANOG, NANOS1, NCAPD2P1, NEK5, NLRP13, NLRP2, NLRP4, NLRP5, NLRP8, NLRP9, NOC3L, NOP16, NOP58, NPFFR1, NPM1, NPM2, NR6A1, NUDT15, NUGGC,
NUP37, OIP5, OOEP, OOSP1, OOSP2, OR7D2, OR8G5, ORC6, OTX2, P2RX5-TAX1BP3, PABPN1L, PADI6, PAIP1, PAK1IP1, PCNA, PCP4L1, PDCL3, PDE4C, PDE8B, PIAS2, PIWIL2, PIWIL3, PKD1L2, PNLDC1, POLR1G,
POLR3G, POLR3K, PROSER1, PRPF40A, PRR19, PTTG1, PTX4, RBM46, RBM48P1, REC114, RGS13, RHBG, RIOK1, RND1, RNF34, RP1-253B10.1, RP1-34L19.1, RP11-307A17.2, RP11-339B9.1, RP11-341D18.2, RP11-345J4.5, RP11-382M14.1, RP11-423H2.1, RP11-507M3.1, RP11-638I8.1,
RP11-723O4.6, RP3-454G6.2, RPF2, RPL23AP87, RPL29P25, RPP30, RPS6KA5, RSPH10B, SALL4, SASS6, SAXO1, SEH1L, SENP7, SEPTIN14, SF3A3, SH2D4A, SHE, SIN3A, SINHCAF, SKA1, SKP2, SLC38A8, SLC6A5, SNRPD1, SOHLH2,
SPDL1, SPDYC, STPG1, STRC, SUPT20HL2, SVOPL, TACR3, TBC1D8B, TCL1A, TDRD1, TECTA, TENT4A, TFAP2D, TGM7, THOC2, TLE6, TLL2, TMEM213, TMEM266, TMEM68, TOPAZ1, TP53TG3, TP53TG3E, TPRXL, TRA2A,
TRIM77, TRPC7, TTC34, TTK, TUBB7P, TUBB8, TUBB8B, TUBB8P10, TUBB8P11, TUBB8P6, TUBB8P7, TUBB8P8, TUBB8P9, TUBBP5, UBE2N, UBE2Q2, UCMA, UNC13C, UNKL, UQCRHL, USP2, USP44, WDR12, WEE2, ZAR1,
ZAR1L, ZBTB8A, ZBTB8B, ZFP42, ZNF121, ZNF169, ZNF506, ZNF556, ZNF665, ZNF716, ZNF726, ZNF788P, ZNF8, ZNF813, ZNF814, ZNF850, ZNF90, ZNF99, ZP1, ZP2, ZP3, ZP4, ZSWIM1, ZYG11A
